# deadenylation-independent decapping of nuclear-transcribed mRNA

Organism: Aspergillus nidulans FGSC A4
Source: Gene Ontology annotations
Aspect: biological process
Evidence codes: IBA biological aspect of ancestor; IEA electronic annotation; IMP mutant phenotype

Cleavage of the 5'-cap of a nuclear-transcribed mRNA that is independent of poly(A) tail shortening.

Genes annotated directly (7):
- ANIA_07746 (protein dcp1): involved in, IBA
- ANIA_05154 (uncharacterized protein): involved in, IBA; IEA
- ANIA_07628 (CCR4-NOT core DEDD family RNase subunit POP2): involved in, IMP PMID:19901075; IMP PMID:20233300
- ANIA_06893 (mRNA decapping enhancer EDC3): involved in, IBA | acts upstream of or within, IMP PMID:20233300
- ANIA_05694 (protein cutB): acts upstream of or within, IMP PMID:22547684
- ANIA_10228 (CCR4-NOT core ubiquitin-protein ligase subunit MOT2): involved in, IBA
- rai1: involved in, IEA

Identifier: GO:0031087
Synonyms: deadenylylation-independent decapping
Parent terms: is a mRNA methylguanosine-cap decapping; part of nuclear-transcribed mRNA catabolic process, deadenylation-independent decay
